microRNA set: ZNF568
Species: Homo sapiens
Database: miEAA, NPInter mature

microRNAs (17):
hsa-miR-1178-3p, hsa-miR-130a-3p, hsa-miR-154-3p, hsa-miR-23a-3p, hsa-miR-23b-3p, hsa-miR-24-1-5p, hsa-miR-24-2-5p, hsa-miR-26a-1-3p, hsa-miR-26a-2-3p, hsa-miR-342-3p, hsa-miR-377-3p, hsa-miR-466, hsa-miR-485-3p, hsa-miR-487a-3p, hsa-miR-609, hsa-miR-767-3p, hsa-miR-889-3p
